# increased circulating iron level

Organism: Mus musculus (genes given as human orthologs)
Source: Harmonizome dataset MPO Gene-Phenotype Associations
Set type: phenotype
Association: gene-phenotype associations from phenotyping studies of knockout mice
Measurement: association by various assays depending on phenotype

elevation in the concentration of iron in the blood (Mammalian Phenotype Ontology, MP_0008810)

Genes (22):
AP2A2, BTBD9, DDHD1, EXOC6, HAMP, HFE, HJV, LTF, MAPKAPK2, NGFR, NPTN, PRDM4, RHAG, RHCE, SLC38A10, SLC40A1, SPTA1, SPTB, TF, TFR2, TRPC3, TTC7A

Link: http://www.informatics.jax.org/searches/Phat.cgi?id=MP:0008810
